# B lymphocytopenia

Organism: Homo sapiens
Source: Enrichr library DisGeNET
Set type: genes associated with a disease
Resource: https://www.disgenet.org

Genes (13):
ADA DCLRE1C DOCK8 GFI1 ICOS IGHM IKZF1 NBN NHEJ1 RAG1 RAG2 STAT1 TCF3
